Organism: Homo sapiens
Source: Harmonizome dataset GO Biological Process Annotations 2023
Set type: biological process
Association: gene-biological process associations from curated gene annotations
Measurement: association by literature curation

Genes (42):
MYL3, RYR2, GAA, SCN5A, CSRP3, TCAP, MYBPC3, TRDN, KCNE5, SCN3B, ACE, PIK3CA, KCNQ1, TNNC1, ACTC1, KCNH2, TAFAZZIN, TNNT2, SCN2B, MYLK2, ATP1A2, MYH7, SCN1B, SGCD, MYL7,
DMD, SGCZ, ATP1B1, SCN4B, SGCG, TPM1, GRK2, TNNI3, MYL4, CASQ2, GPX1, MYL2, TTN, RANGRF, SLC8A1, MYH6, SOD1

Gene list: heart contraction
The multicellular organismal process in which the heart decreases in volume in a characteristic way to propel blood through the body. (Gene Ontology, GO_0060047)
Link: http://amigo.geneontology.org/amigo/term/GO_0060047
